ITGA10 (Homo sapiens): relations recorded in MSigDB transcription factor motif sets

ITGA10 has its expression controlled by DBP; FOXO4; GFI1; MAZ; MEF2A; PAX4; RUNX1; RUNX2; VSX1.